GO term: snRNA 3'-end processing
Species: Dictyostelium discoideum
Database: Gene Ontology annotations
Description: Any process involved in forming the mature 3' end of an snRNA molecule.
Identifier: GO:0034472
Synonyms: snRNA 3' end processing
Parent terms: is a snRNA processing; is a RNA 3'-end processing
Child terms with annotated genes: U1 snRNA 3'-end processing (3); U2 snRNA 3'-end processing (1); U4 snRNA 3'-end processing (8); U5 snRNA 3'-end processing (3); U6 snRNA 3'-end processing (1)
Aspect: biological process
Evidence codes: IBA biological aspect of ancestor; IEA electronic annotation

Genes annotated directly (2):
- DDB_G0280285 (hypothetical protein): involved in, IEA
- DDB_G0280283 (hypothetical protein): involved in, IEA; IBA

Genes annotated directly: involved in, IBA (9):
- DDB_G0269440 (hypothetical protein)
- DDB_G0275089 (hypothetical protein)
- DDB_G0279251 (RmlC-like cupin family protein)
- ints1 (integrator complex subunit 1)
- ints2 (integrator complex subunit 2)
- ints4 (HEAT repeat-containing protein)
- ints6 (initiation factor eIF-4 gamma middle domain-containing protein)
- ints7 (armadillo-like helical domain-containing protein)
- ints9 (integrator complex subunit 9)

Further genes annotated to more specific terms (9):
- DDB_G0284053 (hypothetical protein)
- DDB_G0279967 (UPF0406 family protein)
- DDB_G0280251 (hypothetical protein)
- DDB_G0292692 (hypothetical protein)
- DDB_G0276783 (hypothetical protein)
- DDB_G0291310 (hypothetical protein)
- DDB_G0271396 (hypothetical protein)
- DDB_G0291328 (hypothetical protein)
- DDB_G0271100 (hypothetical protein)
